Organism: Canis lupus familiaris
Source: Gene Ontology annotations
Aspect: biological process
Evidence codes: IBA biological aspect of ancestor; IEA electronic annotation

Genes annotated directly (3):
- PDE12 (phosphodiesterase 12): involved in, IEA
- PNPT1 (polyribonucleotide nucleotidyltransferase 1): involved in, IBA; IEA
- SUPV3L1 (Suv3 like RNA helicase): involved in, IEA

GO term: mitochondrial mRNA catabolic process
The chemical reactions and pathways resulting in the breakdown of mRNA transcribed from the mitochondrial genome and occurring in the mitochondrion.
Identifier: GO:0000958
Parent terms: is a mitochondrial RNA catabolic process; is a mRNA catabolic process
Child terms with annotated genes: mitochondrial mRNA surveillance (1)
